# dopamine beta-monooxygenase activity

Organism: Xenopus laevis
Source: Gene Ontology annotations
Aspect: molecular function
Evidence codes: IEA electronic annotation

Catalysis of the reaction: L-ascorbate + dopamine + O2 = (R)-noradrenaline + dehydroascorbate + H2O.

Genes annotated directly (2):
- moxd1.S (monooxygenase, DBH-like 1 S homeolog): enables, IEA
- dbh.S (dopamine beta-hydroxylase (dopamine beta-monooxygenase) S homeolog): enables, IEA

Identifier: GO:0004500
Synonyms: dopamine b-hydroxylase activity
Parent terms: is a oxidoreductase activity, acting on paired donors, with incorporation or reduction of molecular oxygen, reduced ascorbate as one donor, and incorporation of one atom of oxygen
